# multicellular organismal-level water homeostasis (GO:0050891)

Organism: Rattus norvegicus
Source: miEAA, GO Annotations indirect mature

microRNAs (6):
rno-miR-100-5p, rno-miR-223-3p, rno-miR-30a-3p, rno-miR-383-5p, rno-miR-99a-5p, rno-miR-99b-5p
